Organism: Homo sapiens
Source: GenCC gene-disease validity submissions

Genes (1):
- POT1 (protection of telomeres 1): limited (autosomal dominant, Ambry Genetics)

Disease: thyroid gland carcinoma
Identifier: MONDO:0015075
